Relations of Homo sapiens CAPSL in MSigDB transcription factor motif sets, through Pathway Commons

CAPSL has its expression controlled by MAZ; NKX2-1; TCF3.